# positive regulation of transcription initiation by RNA polymerase II

Organism: Mus musculus
Source: Gene Ontology annotations
Aspect: biological process
Evidence codes: IBA biological aspect of ancestor; IDA direct assay; IEA electronic annotation; IGI genetic interaction; IMP mutant phenotype; ISO sequence orthology; ISS sequence or structural similarity; NAS non-traceable author statement

Any process that increases the rate, frequency or extent of a process involved in starting transcription from an RNA polymerase II promoter.

Genes annotated directly (41):
- Med18 (mediator complex subunit 18): involved in, NAS PMID:11559591; IBA
- Nfkb1 (nuclear factor of kappa light polypeptide gene enhancer in B cells 1, p105): involved in, IMP PMID:16322095
- Kat8 (K(lysine) acetyltransferase 8): involved in, ISS; IEA; ISO
- Med26 (mediator complex subunit 26): involved in, NAS PMID:11559591
- Med8 (mediator complex subunit 8): involved in, NAS PMID:11559591
- Med14 (mediator complex subunit 14): involved in, NAS PMID:11559591; IEA; ISO
- Med4 (mediator complex subunit 4): involved in, NAS PMID:11559591; IEA; ISO
- Med7 (mediator complex subunit 7): involved in, NAS PMID:11559591
- Znhit1 (zinc finger, HIT domain containing 1): involved in, IMP PMID:29138493
- Med20 (mediator complex subunit 20): involved in, NAS PMID:11559591
- Med19 (mediator complex subunit 19): involved in, NAS PMID:11559591
- Med1 (mediator complex subunit 1): involved in, NAS PMID:11559591; ISS; IEA; ISO
- Med21 (mediator complex subunit 21): involved in, NAS PMID:11559591
- Sub1 (SUB1 homolog, transcriptional regulator): involved in, IEA
- Paxip1 (PAX interacting (with transcription-activation domain) protein 1): involved in, IMP PMID:19583951; IMP PMID:20671152; IBA; IEA; 1 more
- Med23 (mediator complex subunit 23): involved in, NAS PMID:11559591
- Taf1 (TATA-box binding protein associated factor 1): involved in, ISS
- Pou5f1 (POU domain, class 5, transcription factor 1): involved in, IDA PMID:26691508
- Med15 (mediator complex subunit 15): involved in, NAS PMID:11559591
- Nfkbia (nuclear factor of kappa light polypeptide gene enhancer in B cells inhibitor, alpha): involved in, IMP PMID:16322095
- Myc (Myc proto-oncogene, bHLH transcription factor): involved in, IDA PMID:26691508
- Taf4 (TATA-box binding protein associated factor 4): involved in, ISO
- Med22 (mediator complex subunit 22): involved in, NAS PMID:11559591
- Med28 (mediator complex subunit 28): involved in, NAS PMID:11559591
- Med24 (mediator complex subunit 24): involved in, NAS PMID:11559591; IBA; IEA; ISO
- Med31 (mediator complex subunit 31): involved in, NAS PMID:11559591
- Med29 (mediator complex subunit 29): involved in, NAS PMID:11559591
- Dhx36 (DEAH-box helicase 36): involved in, ISS; IEA; ISO
- Med17 (mediator complex subunit 17): involved in, NAS PMID:11559591; IEA; ISO
- Ercc1 (excision repair cross-complementing rodent repair deficiency, complementation group 1): acts upstream of or within, IMP (occurs in liver) PMID:22323595
- Xpa (xeroderma pigmentosum, complementation group A): acts upstream of or within, IGI with Ercc6 (occurs in liver) PMID:22323595
- Ercc6 (excision repair cross-complementing rodent repair deficiency, complementation group 6): acts upstream of or within, IGI with Xpa (occurs in liver) PMID:22323595; IMP (occurs in liver) PMID:22323595
- Med25 (mediator complex subunit 25): involved in, NAS PMID:11559591
- Med9 (mediator complex subunit 9): involved in, NAS PMID:11559591
- Med11 (mediator complex subunit 11): involved in, NAS PMID:11559591
- Med16 (mediator complex subunit 16): involved in, NAS PMID:11559591; ISS; IBA; IEA; 1 more
- Med6 (mediator complex subunit 6): involved in, NAS PMID:11559591
- Med10 (mediator complex subunit 10): involved in, NAS PMID:11559591
- Med27 (mediator complex subunit 27): involved in, NAS PMID:11559591
- Nkx2-5 (NK2 homeobox 5): involved in, IDA (has input Actc1) PMID:8887666
- Med30 (mediator complex subunit 30): involved in, NAS PMID:11559591; IEA; ISO

Genes annotated directly: involved in, IEA; ISS; ISO (8):
Taf10 Taf11 Taf12 Taf13 Taf3 Taf6 Taf7 Tbp

Genes annotated directly: involved in, IEA; ISO (8):
- Gtf2a1 (general transcription factor II A, 1)
- Gtf2a2 (general transcription factor II A, 2)
- Hnf1a (HNF1 homeobox A)
- Hnf1b (HNF1 homeobox B)
- Med12 (mediator complex subunit 12)
- Med13 (mediator complex subunit 13)
- Pias1 (protein inhibitor of activated STAT 1)
- Srf (serum response factor)

Genes annotated directly: involved in, ISS; ISO (5):
Taf2 Taf4b Taf5 Taf8 Taf9

Complexes and other annotated entities (2):
- Core mediator complex: involved in, NAS PMID:11559591
- General transcription factor complex TFIID, Taf4b variant: involved in, ISS

Further genes annotated to more specific terms (7):
- Wnt10b (WNT family member 10B)
- Trp53 (transformation related protein 53)
- Psmc6 (proteasome (prosome, macropain) 26S subunit, ATPase, 6)
- Ahr (aryl-hydrocarbon receptor)
- Creb1 (cAMP responsive element binding protein 1)
- Cand1 (cullin associated and neddylation disassociated 1)
- Ikzf1 (IKAROS family zinc finger 1)

Identifier: GO:0060261
Synonyms: positive regulation of transcription initiation from RNA polymerase II promoter
Parent terms: is a positive regulation of transcription by RNA polymerase II; is a regulation of transcription initiation by RNA polymerase II; is a positive regulation of DNA-templated transcription initiation
Regulates: positively regulates transcription initiation at RNA polymerase II promoter
Child terms with annotated genes: positive regulation of RNA polymerase II transcription preinitiation complex assembly (8)
